Organism: Rattus norvegicus
Source: miEAA, miRWalk GO mature

microRNAs (1):
rno-miR-34a-5p

microRNA set: GO0009912 auditory receptor cell fate commitment
